Disease: adult-onset Steinert myotonic dystrophy
Species: Homo sapiens
Database: GenCC gene-disease validity submissions
Identifier: MONDO:0035649

Genes (1):
- DMPK (DM1 protein kinase): supportive (autosomal dominant, Orphanet) PMID:31326502
